Organism: Sus scrofa
Source: Gene Ontology annotations
Aspect: biological process
Evidence codes: IEA electronic annotation

Genes annotated directly (3):
- CBFA2T2 (CBFA2/RUNX1 partner transcriptional co-repressor 2): involved in, IEA
- PTK6 (protein tyrosine kinase 6): involved in, IEA
- CDX2 (caudal type homeobox 2): involved in, IEA

Further genes annotated to more specific terms (4):
- ARX (aristaless related homeobox)
- IL6ST (interleukin 6 cytokine family signal transducer)
- SRC (SRC proto-oncogene, non-receptor tyrosine kinase)
- YAP1 (Yes1 associated transcriptional regulator)

GO term: intestinal epithelial cell differentiation
The process in which a relatively unspecialized cell acquires specialized features of a columnar/cuboidal epithelial cell of the intestine.
Identifier: GO:0060575
Parent terms: is a columnar/cuboidal epithelial cell differentiation; part of digestive tract development
Child terms with annotated genes: intestinal epithelial cell development (3); intestinal type I enteroendocrine cell differentiation (1); intestinal type L enteroendocrine cell differentiation (1); intestinal type N enteroendocrine cell differentiation (1)
